Organism: Saccharomyces cerevisiae
Source: YeastEnrichr library PPI Hubs BioGRID 2018
Set type: interaction partners of the named gene

Genes (70):
- PTC5 (type 2C protein phosphatase PTC5)
- ORC1 (origin recognition complex subunit 1)
- SMT3 (SUMO family protein SMT3)
- MAK11 (Mak11p)
- CKA2 (casein kinase 2 catalytic subunit CKA2)
- LOC1 (Loc1p)
- INP51 (phosphoinositide 5-phosphatase INP51)
- MUS81 (Mus81p)
- RPA190 (DNA-directed RNA polymerase I core subunit RPA190)
- RRP5 (Rrp5p)
- HRR25 (serine/threonine protein kinase HRR25)
- HRK1 (putative serine/threonine protein kinase HRK1)
- SSB1 (Hsp70 family ATPase SSB1)
- NOC4 (ribosome biosynthesis protein NOC4)
- GIS2 (mRNA-binding translational activator GIS2)
- HTB1 (histone H2B)
- BCK1 (mitogen-activated protein kinase kinase kinase BCK1)
- HSP82 (Hsp90 family chaperone HSP82)
- RGC1 (Rgc1p)
- SAM50 (SAM complex subunit SAM50)
- HTZ1 (histone H2AZ)
- EBP2 (Ebp2p)
- ESA1 (NuA4 histone acetyltransferase complex catalytic subunit ESA1)
- IPL1 (aurora kinase)
- PTK2 (protein kinase PTK2)
- PRP43 (DEAH-box ATP-dependent RNA helicase PRP43)
- SRO9 (Sro9p)
- MAK21 (RNA-binding ribosome biosynthesis protein MAK21)
- NOG1 (putative GTPase NOG1)
- RLP7 (Rlp7p)
- VAM6 (Vam6p)
- BRE5 (Bre5p)
- RRP17 (rRNA-processing protein RRP17)
- UBP3 (mRNA-binding ubiquitin-specific protease UBP3)
- PTP1 (tyrosine protein phosphatase PTP1)
- SUP35 (translation termination factor GTPase eRF3)
- SPB1 (27S pre-rRNA (guanosine2922-2'-O)-methyltransferase)
- YTA7 (chromatin segregase YTA7)
- SNP1 (U1 snRNP complex subunit SNP1)
- UBP10 (ubiquitin-specific protease UBP10)
- DIA2 (DNA-binding SCF ubiquitin ligase subunit DIA2)
- PKH1 (serine/threonine protein kinase PKH1)
- RPF2 (rRNA-binding ribosome biosynthesis protein RPF2)
- ULP2 (SUMO protease ULP2)
- YRA1 (RNA-binding protein YRA1)
- URB1 (Urb1p)
- DBP10 (ATP-dependent RNA helicase DBP10)
- NOP15 (rRNA-binding ribosome biosynthesis protein NOP15)
- RLP24 (ATPase-activating ribosome biosynthesis protein)
- GLC7 (type 1 serine/threonine-protein phosphatase catalytic subunit GLC7)
- LTP1 (tyrosine protein phosphatase LTP1)
- CKA1 (casein kinase 2 catalytic subunit CKA1)
- ULP1 (SUMO protease ULP1)
- MMS22 (Mms22p)
- BMS1 (GTPase BMS1)
- RRP14 (ribosome biosynthesis protein RRP14)
- DSN1 (MIND complex subunit DSN1)
- RPA43 (DNA-directed RNA polymerase I subunit RPA43)
- NOP53 (Nop53p)
- RPC82 (DNA-directed RNA polymerase III subunit C82)
- VMA11 (H(+)-transporting V0 sector ATPase subunit c')
- RPA135 (DNA-directed RNA polymerase I core subunit RPA135)
- NAB2 (mRNA-binding protein NAB2)
- HTA2 (histone H2A)
- CDC28 (cyclin-dependent serine/threonine-protein kinase CDC28)
- SSA1 (Hsp70 family ATPase SSA1)
- TOM1 (E3 ubiquitin-protein ligase TOM1)
- MLP2 (Mlp2p)
- DHH1 (DExD/H-box ATP-dependent RNA helicase DHH1)
- RPL16A (60S ribosomal protein uL13 RPL16A)

Set: FPR3
